Organism: Homo sapiens
Source: Harmonizome dataset GeneSigDB Published Gene Signatures
Set type: PubMedID
Association: gene-PubMedID associations by PubMedID of publication reporting gene signature
Measurement: association by data aggregation

Genes (36):
- ACSL1 (acyl-CoA synthetase long chain family member 1)
- ADH1A (alcohol dehydrogenase 1A (class I), alpha polypeptide)
- APOA4 (apolipoprotein A4)
- ARRDC3 (arrestin domain containing 3)
- BTG2 (BTG anti-proliferation factor 2)
- CA3 (carbonic anhydrase 3)
- CFLAR (CASP8 and FADD like apoptosis regulator)
- CSAD (cysteine sulfinic acid decarboxylase)
- CTH (cystathionine gamma-lyase)
- CTRB1 (chymotrypsinogen B1)
- CYP2F1 (cytochrome P450 family 2 subfamily F member 1)
- FABP5 (fatty acid binding protein 5)
- FDPS (farnesyl diphosphate synthase)
- FGL1 (fibrinogen like 1)
- FMO3 (flavin containing dimethylaniline monoxygenase 3)
- GSTA3 (glutathione S-transferase alpha 3)
- GSTP1 (glutathione S-transferase pi 1)
- HSD3B1 (hydroxy-delta-5-steroid dehydrogenase, 3 beta- and steroid delta-isomerase 1)
- IGFBP1 (insulin like growth factor binding protein 1)
- ITIH3 (inter-alpha-trypsin inhibitor heavy chain 3)
- LCN2 (lipocalin 2)
- MED1 (mediator complex subunit 1)
- MSMO1 (methylsterol monooxygenase 1)
- PAH (phenylalanine hydroxylase)
- PIGR (polymeric immunoglobulin receptor)
- PLIN2 (perilipin 2)
- PNLIP (pancreatic lipase)
- PPIE (peptidylprolyl isomerase E)
- PRSS2 (serine protease 2)
- PRSS3 (serine protease 3)
- SAA2 (serum amyloid A2)
- SDS (serine dehydratase)
- SELENBP1 (selenium binding protein 1)
- SERPINA6 (serpin family A member 6)
- TUBB2A (tubulin beta 2A class IIa)
- TUBB2B (tubulin beta 2B class IIb)

Gene list: 15546871-Table2
Study: PMID:15546871
Link: http://genesigdb.org/genesigdb/signaturedetail.jsp?signatureId=15546871-Table2
